Organism: Homo sapiens
Source: miEAA, NPInter mature

microRNAs (2):
- hsa-miR-329-3p
- hsa-miR-362-5p

microRNA set: ZSCAN5A
